HOP-62
Homo sapiens, Harmonizome dataset GDSC Cell Line Gene Expression Profiles

Non-small cell lung adenocarcinoma cell line. (BRENDA Tissue and Enzyme Source Ontology, BTO_0004080)

Set type: cell line
Association: gene-cell line associations by differential expression of gene across cell lines
Measurement: gene expression by microarray

High expression (77):
NECTIN2, PLSCR4, SSPN, PCYOX1, SULF1, ZNF235, FAM149B1, CP, TGFB2, POSTN, INSIG2, ZNF180, CLPTM1, PIEZO2, EDIL3, CRELD1, HEG1, CXCL12, EPYC, ZNF112, CRYBA4, LXN, OSMR, GGT5, NFYB,
TRAPPC6A, EML2, P4HA1, PTPRB, MBTPS1, ZNF226, H6PD, C7, TRPA1, CRYBB3, CTSO, F2R, FER1L4, MINPP1, LPIN2, SPRY4, RARRES1, PDGFRB, PPP4R1, ERCC2, FMOD, PLOD2, PTPRM, ANGPTL4, SLC1A7,
TNFSF11, PTGDS, TGFBR2, SYMPK, C1QTNF1, IFNGR2, SNCAIP, TWSG1, CLEC2B, TLR4, SLC4A4, C1RL, EIF5A2, ADARB1, POFUT1, ABCA6, PARVA, TNKS2, FBXL2, MORC4, ASAP2, COL8A2, SPAG4, TMEM50B, ANXA10,
RAD52, POP4

Low expression (220):
UTY, DPH2, OPCML, BCAN, DSPP, RGS13, PHLPP1, PLCXD1, NARS1, TDP1, LRRC19, CACNA1G, CTAG2, LIN7B, PISD, TESPA1, TRIM28, ALDOC, GZMK, CACNA1A, TPRA1, MLST8, ARVCF, COX8A, KCNB1,
WAS, APOF, TTI1, CXXC1, RNF40, NOX1, ZNF747, GLRA3, RHCG, RRP1, KLF1, HSPBP1, CEACAM3, ZAP70, OR2F1, DDX3Y, PPFIBP2, KLK6, TRDN, USP9Y, LILRA1, LIME1, COL9A1, FBXO7, ABRAXAS2,
SPAG6, USH1C, H2AC4, PPP2R5A, RNF126P1, HES2, PCDHGA9, APOL5, RAD17, GRM1, NOSIP, POU2F3, SYNGR4, SLC4A1, PRLH, ZNF407, TMEM160, INHBE, FASTKD4, NDUFA7, SCGB2A2, SLC16A10, DNTTIP2, INO80B, HTR7P1,
TMPRSS15, APOBEC3A, ICOSLG, CSF2, CCL19, SLCO1B1, ABO, PDCD11, SF3B2, TEK, IL2, FARSA, WARS2, SGF29, TSC22D4, TRMT1, CRYM, KCNN1, GSTA1, RBM15, ANKRD53, MEP1B, SLC13A2, RIMBP2, EIPR1,
ADH7, PPP1R14B, CELF2, KLK13, PRELP, P2RY4, TUFM, TMEM40, ATP1A2, NNAT, ALDH1L1, MEFV, ST7L, OR52A1, MBL1P, SLC27A5, SREK1, MTMR7, STAB2, RAB26, TNFSF4, HINFP, GRTP1, NRXN1, GRM7,
SIGLEC5, EXPH5, VPS4B, MEP1A, ATG10, THPO, APOC2, AMELX, TAF5, SLITRK3, RNF2, TNFRSF11A, SH3PXD2A, PRKCB, PRAMEF5, CELP, SERPINA10, GPR65, PIGA, HTR4, TFPT, C8A, ZNF446, BLOC1S1, CNOT7,
GTF3C1, TARBP2, SPTA1, POU2F1, TM4SF20, CABP1, TTF1, MTUS2, ADNP2, CNTFR, TRIM9, DIMT1, ADRB1, PCDHGA3, ELAVL2, LILRA5, SLC35F5, CC2D1A, MOBP, CBX8, KIF22, GPR35, MS4A3, PKP1, ACTL7B,
COPE, POLD2, IL6R, RHOH, OCA2, FBXO40, SLC5A1, MAZ, PLA2G2D, CAPN15, CXCR3, AKAP8, NUP214, H2AC8, PARD6A, PAK5, SMNDC1, TJP3, UBA1, ADGRD2, PEX5L, TOE1, TP53, PPP6R1, TSSC4,
TOX3, TAF9, SRCAP, BMP15, C2, GUCY2D, DDX4, TIAL1, ARPC5L, NOS3, TFDP3, CD33, RNF216, LONP1, OR10H3, DMTN, RFPL1S, GTPBP3, P2RX3, CRCP
